Organism: Homo sapiens
Source: Harmonizome dataset DISEASES Text-mining Gene-Disease Association Evidence Scores
Set type: disease
Association: gene-disease associations from automated text-mining of biomedical literature
Measurement: association by text-mining

Genes (9):
- KNTC1 (kinetochore associated 1)
- TNFRSF1B (TNF receptor superfamily member 1B)
- SST (somatostatin)
- PPT1 (palmitoyl-protein thioesterase 1)
- TLR3 (toll like receptor 3)
- TNF (tumor necrosis factor)
- TLR2 (toll like receptor 2)
- CTLA4 (cytotoxic T-lymphocyte associated protein 4)
- TLR4 (toll like receptor 4)

Set: orbital plasma cell granuloma
